Organism: Mus musculus
Source: CellMarker 2.0
Tissue: Bone marrow
Condition: normal

Marker genes (2):
- Il2ra (interleukin 2 receptor, alpha chain): reported as CD25; experiment (PMID 34435359)
- Ptprc (protein tyrosine phosphatase receptor type C): reported as B220; experiment (PMID 34435359, 35386709)

Cell type: Pre-B cell, Bone marrow
Papers: LncRNA00492 is required for marginal zone B-cell development. Immunology 2021 (PMID 34435359) | Whole-Transcriptome Profiling and circRNA-miRNA-mRNA Regulatory Networks in B-Cell Development. Frontiers in immunology 2022 (PMID 35386709)
